# HIV Encephalitis

Organism: Rattus norvegicus
Source: Rat Genome Database disease ontology annotations
Evidence codes: IDA direct assay; ISO sequence orthology

Genes annotated directly (6):
- App (amyloid beta precursor protein): ISO PMID:29632166
- Bace1 (beta-secretase 1): ISO PMID:29632166
- Cd68 (Cd68 molecule): ISO PMID:15488024
- Cdk5 (cyclin-dependent kinase 5): IDA PMID:28107387
- Mfn1 (mitofusin 1): ISO PMID:26611103
- Olig2 (oligodendrocyte transcription factor 2): ISO PMID:15579294

Identifier: DOID:9009105
Synonyms: HIVE; HIV-encephalitis
Parent terms: is a human immunodeficiency virus infectious disease; is a viral encephalitis
